# Cardiac Allograft Vasculopathy

Organism: Homo sapiens
Source: Rat Genome Database disease ontology annotations
Evidence codes: IDA direct assay; ISO sequence orthology

Development of coronary artery disease in the arteries of the transplanted heart.

Genes annotated directly (3):
- HNRNPK (heterogeneous nuclear ribonucleoprotein K): IDA PMID:21489814
- PDGFD (platelet derived growth factor D): IDA PMID:19213942
- F3 (coagulation factor III, tissue factor): ISO PMID:9916935

Identifier: DOID:9000612
Synonyms: cardiac transplant vasculopathy; CAV; transplant coronary artery disease
Parent terms: is a coronary artery disease; is a Chronic Allograft Dysfunction
